# RESMINOSTAT

Organism: Homo sapiens
Source: DGIdb

Targets (11):
- HDAC1 (histone deacetylase 1): inhibitor; GuideToPharmacology, TTD, TdgClinicalTrial
- HDAC10 (histone deacetylase 10): TdgClinicalTrial
- HDAC11 (histone deacetylase 11): TdgClinicalTrial
- HDAC2 (histone deacetylase 2): TdgClinicalTrial
- HDAC3 (histone deacetylase 3): inhibitor; GuideToPharmacology, TdgClinicalTrial
- HDAC4 (histone deacetylase 4): TdgClinicalTrial
- HDAC5 (histone deacetylase 5): TdgClinicalTrial
- HDAC6 (histone deacetylase 6): inhibitor; GuideToPharmacology, TdgClinicalTrial
- HDAC7 (histone deacetylase 7): TdgClinicalTrial
- HDAC8 (histone deacetylase 8): inhibitor; GuideToPharmacology, TdgClinicalTrial
- HDAC9 (histone deacetylase 9): TdgClinicalTrial
